Organism: Homo sapiens
Source: Harmonizome dataset DISEASES Text-mining Gene-Disease Association Evidence Scores
Set type: disease
Association: gene-disease associations from automated text-mining of biomedical literature
Measurement: association by text-mining

Genes (21):
- BCL6 (BCL6 transcription repressor)
- IL2RA (interleukin 2 receptor subunit alpha)
- SZRD1 (SUZ RNA binding domain containing 1)
- CLDN11 (claudin 11)
- SMUG1 (single-strand-selective monofunctional uracil-DNA glycosylase 1)
- CD22 (CD22 molecule)
- AMD1 (adenosylmethionine decarboxylase 1)
- PTHLH (parathyroid hormone like hormone)
- ZBTB20 (zinc finger and BTB domain containing 20)
- F10 (coagulation factor X)
- TNFSF11 (TNF superfamily member 11)
- REL (REL proto-oncogene, NF-kB subunit)
- PTPRC (protein tyrosine phosphatase receptor type C)
- CD19 (CD19 molecule)
- ENO2 (enolase 2)
- CD44 (CD44 molecule (IN blood group))
- SRY (sex determining region Y)
- IGHV4-34 (immunoglobulin heavy variable 4-34)
- SLC2A1 (solute carrier family 2 member 1)
- SETD2 (SET domain containing 2, histone lysine methyltransferase)
- BCL2 (BCL2 apoptosis regulator)

Gene list: bone lymphoma
A bone cancer and lymphoma by site that results_in lymphoma starting in the bone. (Human Disease Ontology, DOID_6759)
